Organism: Dictyostelium discoideum
Source: Gene Ontology annotations
Aspect: cellular component
Evidence codes: IBA biological aspect of ancestor; IEA electronic annotation

Genes annotated directly (2):
- u2af1 (CCHC-type zinc finger-containing protein): part of, IEA; IBA
- u2af2 (RNA recognition motif-containing protein RRM): part of, IBA

GO term: U2AF complex
A heterodimeric protein complex consisting of conserved large and small U2AF subunits that contributes to spliceosomal RNA splicing by binding to consensus sequences at the 3' splice site. U2AF is required to stabilize the association of the U2 snRNP with the branch point.
Identifier: GO:0089701
Synonyms: U2 accessory factor; U2AF
Parent terms: is a nuclear protein-containing complex
